# Six5 (sine oculis-related homeobox 5)

Organism: Mus musculus
Source: DoRothEA
Confidence scale: A (highest, curated) to E (lowest, predicted from motifs or co-expression)

Confidence C, positive mode of regulation (23):
Apba3 Bahcc1 Bcat2 Bola1 Fam168a Fuz Irf2bp1 Maf1 Mamstr Med25 Mgrn1 Nme4 Rfx1 Scrib Sh2b1 Slc4a2 Sphk2 Tbc1d17 Tcea2 Thap11 Tspan4 Zfp219 Zfp524
